Set: lilrb4
Species: Homo sapiens
Database: Harmonizome dataset GeneRIF Biological Term Annotations
Description: leukocyte immunoglobulin-like receptor, subfamily B (with TM and ITIM domains), member 4. This gene is a member of the leukocyte immunoglobulin-like receptor (LIR) family, which is found in a gene cluster at chromosomal region 19q13.4. The encoded protein belongs to the subfamily B class of LIR receptors which contain two or four extracellular immunoglobulin domains, a transmembrane domain, and two to four cytoplasmic immunoreceptor tyrosine-based inhibitory motifs (ITIMs). The receptor is expressed on immune cells where it binds to MHC class I molecules on antigen-presenting cells and transduces a negative signal that inhibits stimulation of an immune response. The receptor can also function in antigen capture and presentation. It is thought to control inflammatory responses and cytotoxicity to help focus the immune response and limit autoreactivity. Multiple transcript variants encoding different isoforms have been found for this gene. [provided by RefSeq, Jul 2008] (NCBI Entrez Gene Database, 11006)
Set type: biological term
Association: gene-biological term associations from literature-supported statements describing functions of genes
Measurement: association by literature curation

Genes (2):
- FCGR1A (Fc gamma receptor Ia)
- LILRB4 (leukocyte immunoglobulin like receptor B4)
